Organism: Gallus gallus
Source: Gene Ontology annotations
Aspect: biological process
Evidence codes: IEA electronic annotation

Genes annotated directly (1):
- GNE (glucosamine (UDP-N-acetyl)-2-epimerase/N-acetylmannosamine kinase): involved in, IEA

Further genes annotated to more specific terms (5):
- PGM3 (phosphoglucomutase 3)
- UAP1
- UAP1L1
- GFPT1 (glutamine--fructose-6-phosphate transaminase 1)
- GNPNAT1 (glucosamine-phosphate N-acetyltransferase 1)

GO term: UDP-N-acetylglucosamine metabolic process
The chemical reactions and pathways involving UDP-N-acetylglucosamine, a substance composed of N-acetylglucosamine, a common structural unit of oligosaccharides, in glycosidic linkage with uridine diphosphate.
Identifier: GO:0006047
Synonyms: UDP-N-acetylglucosamine metabolism
Parent terms: is a amino sugar metabolic process; is a nucleotide-sugar metabolic process
Child terms with annotated genes: UDP-N-acetylglucosamine biosynthetic process (5)
